Organism: Caenorhabditis elegans
Source: WormEnrichr library GO Biological Process GeneRIF
Set type: genes linked to the term through PubMed papers that mention both

Genes (81):
- unc-54 (Myosin-4)
- rsy-1 (Arginine/serine-rich protein PNISR)
- cas-1 (Adenylyl cyclase-associated protein;C-CAP/cofactor C-like domain-containing protein)
- sad-1 (Serine/threonine kinase SAD-1)
- fbf-1 (Fem-3 mRNA-binding factor 1)
- tom-1 (Lethal giant larvae homologue 2 domain-containing protein;V-SNARE coiled-coil homology domain-containing protein)
- lin-41 (Protein lin-41)
- pat-12 (Protein pat-12)
- mec-4 (Degenerin mec-4)
- pxl-1 (Paxillin homolog 1)
- mei-1 (Meiotic spindle formation protein mei-1)
- sas-6 (Spindle assembly abnormal protein 6)
- oma-1 (CCCH-type zinc finger protein oma-1)
- knl-1 (Outer kinetochore KNL1 complex subunit knl-1)
- unc-98 (Zinc finger protein unc-98)
- ist-1 (IRS-type PTB domain-containing protein)
- sma-6 (Serine/threonine-protein kinase receptor sma-6)
- cyb-3 (G2/mitotic-specific cyclin-B3)
- dhc-1 (Dynein heavy chain, cytoplasmic)
- fzy-1 (WD repeat-containing protein fzy-1)
- cul-4 (Cullin-4)
- unc-50 (Protein unc-50)
- poml-1 (PON (paraoxonase) and MEC-6 Like)
- pgl-1 (Guanyl-specific ribonuclease pgl-1)
- swsn-2.2 (SWI/SNF chromatin-remodeling accessory subunit 2)
- uso-1 (Uso1_p115_head domain-containing protein)
- rpm-1 (E3 ubiquitin-protein ligase rpm-1)
- unc-103 (Cyclic nucleotide-binding domain-containing protein;Potassium voltage-gated channel unc-103)
- cdc-48.1 (Transitional endoplasmic reticulum ATPase homolog 1)
- unc-16 (JNK-interacting protein)
- nuaf-1 (putative complex I intermediate-associated protein 30, mitochondrial)
- sma-10 (Leucine-rich repeats and immunoglobulin-like domains protein sma-10)
- mel-26 (Protein maternal effect lethal 26;Protein roadkill)
- fust-1 (RNA-binding protein FUS)
- tmd-2 (Tropomodulin)
- vps-50 (Vps54_N domain-containing protein)
- ccm-3 (Programmed cell death protein 10 homolog)
- pfn-1 (Profilin-1)
- arl-8 (ADP-ribosylation factor-like protein 8B)
- unc-116 (Kinesin heavy chain)
- zyg-9 (Zygote defective protein 9)
- vps-51 (Vacuolar protein sorting-associated protein 51 homolog)
- unc-13 (Phorbol ester/diacylglycerol-binding protein unc-13;Protein kinase C)
- atfs-1 (Stress activated transcription factor atfs-1)
- bub-3 (Mitotic checkpoint protein bub-3)
- mec-6 (Mechanosensory abnormality protein 6)
- npp-5 (Nuclear pore complex protein 5)
- mig-10 (Abnormal cell migration protein 10)
- spd-2 (Spindle-defective protein 2)
- hcp-4 (HoloCentric chromosome binding Protein)
- glr-5 (GLutamate Receptor family (AMPA))
- ham-3 (SWI/SNF chromatin-remodeling accessory subunit 1)
- ess-2 (Splicing factor ESS-2)
- mdf-2 (HORMA domain-containing protein;Mitotic spindle assembly checkpoint protein MAD2A)
- nuo-1 (NADH dehydrogenase)
- mdf-1 (uncharacterized protein)
- dyn-1 (Dynamin)
- tfg-1 (Protein tfg-1)
- pgl-3 (Guanyl-specific ribonuclease pgl-3)
- unc-89 (Muscle M-line assembly protein unc-89)
- spd-3 (Spindle defective protein 3)
- sas-5 (Spindle assembly abnormal protein 5)
- F47G4.4 (WD_REPEATS_REGION domain-containing protein)
- ND1 (NADH dehydrogenase subunit 1)
- unc-18 (Acetylcholine regulator unc-18)
- oma-2 (CCCH-type zinc finger protein oma-2)
- nuaf-3 (NADH dehydrogenase)
- glr-1 (Glutamate receptor 1)
- ima-2 (Importin subunit alpha-2)
- sas-7 (Spindle assembly abnormal protein 7)
- syd-2 (Liprin-alpha)
- elks-1 (ELKS/RAB6-interacting/CAST family member 2)
- imb-1 (Importin N-terminal domain-containing protein)
- mks-5 (Protein fantom)
- unc-45 (UNC-45/Cro1/She4 central domain-containing protein)
- npp-20 (Protein SEC13 homolog)
- bicd-1 (Protein bicaudal D homolog)
- dnj-1 (DnaJ homolog subfamily B member 1)
- glr-2 (Glutamate receptor 2)
- cdc-48.2 (Transitional endoplasmic reticulum ATPase homolog 2)
- nab-1 (Neurabin-1)

Gene set: organelle assembly (GO:0070925)
